Organism: Candida dubliniensis CD36
Source: Gene Ontology annotations
Aspect: cellular component
Evidence codes: IEA electronic annotation

Genes annotated directly: located in, IEA (21):
- MNN11 (alpha-1,6-mannosyltransferase)
- GSC1 (1,3-beta-glucan synthase)
- GEA2 (Arf family guanine nucleotide exchange factor)
- APM1 (Apm1p)
- CD36_03650 (palmitoyltransferase)
- ANP1 (Anp1p)
- CD36_73460 (protein retreival receptor)
- CD36_45750 (apyrase)
- CLC1 (Clc1p)
- CD36_27190 (putative oligopeptide transporter)
- APL4 (Apl4p)
- APL2 (Apl2p)
- KEX2 (kexin)
- SLY41 (Sly41p)
- MNN10 (alpha-1,6-mannosyltransferase)
- RGD1 (Rgd1p)
- CD36_02370 (uncharacterized protein)
- MNN9 (mannosyltransferase complex subunit)
- CD36_30650 (uncharacterized protein)
- OCH1 (Och1p)
- VTI1 (v-SNARE protein)

Further genes annotated to more specific terms (10):
CD36_46230, MNT1, CHC1, CD36_07300, CD36_45930, CD36_71580, FLC2, SEC34, ERD1, PEP1

GO term: Golgi apparatus
A membrane-bound cytoplasmic organelle of the endomembrane system that further processes the core oligosaccharides (e.g. N-glycans) added to proteins in the endoplasmic reticulum and packages them into membrane-bound vesicles. The Golgi apparatus operates at the intersection of the secretory, lysosomal, and endocytic pathways.
Identifier: GO:0005794
Synonyms: Golgi complex
Parent terms: is a intracellular membrane-bounded organelle; part of cytoplasm; part of endomembrane system
Child terms with annotated genes: Golgi membrane (8); cis-Golgi network (2); COG complex (1); clathrin coat of trans-Golgi network vesicle (2); Golgi apparatus subcompartment (3)
